EIF5 (Homo sapiens): relations recorded in MSigDB transcription factor motif sets

EIF5 has its expression controlled by CEBPG; E2F1; GTF2A1; GTF2A2; HSF1; HSF2; LEF1; MAFG; MECOM; NFE2L1; PAX2; RXRA; SP1; YY1; ZEB1.